mitotic G2 DNA damage checkpoint signaling
Candidozyma auris, Gene Ontology annotations

A mitotic cell cycle checkpoint that detects and negatively regulates progression through the G2/M transition of the cell cycle in response to DNA damage.

Identifier: GO:0007095
Synonyms: G2/M transition DNA damage checkpoint; mitotic cell cycle G2/M transition DNA damage checkpoint; mitotic G2 DNA damage checkpoint; signal transduction involved in G2 DNA damage checkpoint; signal transduction involved in G2/M transition DNA damage checkpoint; signal transduction involved in mitotic G2 DNA damage checkpoint
Parent terms: is a mitotic DNA damage checkpoint signaling; is a mitotic G2/M transition checkpoint
Aspect: biological process
Evidence codes: IEA electronic annotation

Genes annotated directly (3):
- B9J08_002322: acts upstream of or within, IEA
- B9J08_005144: acts upstream of or within, IEA
- MEC1 (protein kinase MEC1): acts upstream of or within, IEA
